Organism: Homo sapiens
Source: Enrichr library ARCHS4 TFs Coexp
Set type: genes whose expression correlates most with the named gene across public RNA-seq samples
Resource: http://amp.pharm.mssm.edu/archs4

Genes (299):
ABCD1, ABHD12, ACP2, ACP5, ADA2, ADAP2, ADGRE2, ADORA2A, ADORA3, AHRR, AIF1, AMPD3, ANKH, AOAH, AP1B1, ARAP1, ARHGAP31, ARHGEF10L, ARRB2, ASAH1, ATP13A3, ATP6AP2, ATP6V0D1, ATP6V1B2, BCL3,
BRI3, C1QA, C1QC, C3AR1, C5AR1, CALHM2, CAMK1, CAPG, CCL2, CCL7, CCR1, CCR5, CCRL2, CD14, CD163, CD163L1, CD180, CD300C, CD300E, CD300LB, CD4, CD84, CD86, CEBPB, CH507-9B2.1,
CHMP4B, CLCN7, CLEC5A, CMKLR1, COL23A1, COXFA4L3, CPVL, CREG1, CSF1R, CSGALNACT2, CST3, CSTB, CTSA, CTSB, CTSD, CTSH, CTSL, CTSS, CTSZ, CXCL16, CXCL3, CXCL8, CYBA, CYBB, CYFIP1,
CYP1B1, CYP27A1, CYTH4, DAGLA, DMXL2, DNASE2, DRAM1, EEPD1, EHD1, EMILIN2, ENG, EPB41L3, ERO1B, FAM20C, FCER1G, FCGR2B, FCGRT, FERMT3, FKBP15, FLVCR2, FNIP2, FOLR2, FOSL2, FPR3, FTH1,
FTL, FUCA1, GAA, GCG, GCH1, GLMP, GM2A, GNS, GPNMB, GPR137B, GPR68, GPR84, GPX1, GRB2, GRINA, GRN, HCK, HEXA, HEXB, HK3, HLX, HMOX1, ICAM1, IER3, IFI30,
IFNGR2, IL10RA, IL18BP, IL1B, IL4I1, INSIG1, IRAK2, IRF5, ITGAM, ITGAX, ITGB2, JDP2, KCNK13, KCNN4, KCNQ1, KCTD12, KIAA0930, LACC1, LACTB, LAIR1, LAMP1, LAPTM5, LGALS9, LGMN, LHFPL2,
LILRA6, LILRB1, LILRB2, LILRB4, LILRB5, LRRC25, LYN, MAN2B1, MAPK13, MAPKAPK2, MCOLN1, MERTK, METRNL, MFSD1, MGAT1, MMP14, MMP19, MMP9, MOB3C, MPEG1, MS4A4A, MS4A6A, MS4A7, MSC, MSR1,
MYO9B, NFKB1, NFKB2, NFKBIE, NINJ1, NLRP3, NPC2, NPL, NR1H3, NRROS, OLFML2B, OLR1, OSCAR, P2RY6, PDE4A, PFKFB3, PI4K2A, PIK3AP1, PIK3R5, PILRA, PIM3, PLA2G7, PLAUR, PLD3, PLEKHM2,
PLEKHO2, PLXND1, PPIF, PPM1M, PRSS36, PSAP, PTAFR, RAB20, RAB3IL1, RAB5C, RAB7B, RAPGEF1, RASAL1, RELB, RELT, RENBP, RGCC, RGL1, RNASE1, RNF130, RNF19B, SCPEP1, SDC2, SEMA4A, SEMA6B,
SERPINB2, SH3BP2, SH3TC1, SIGLEC1, SIGLEC7, SIGLEC9, SIRPA, SLAMF8, SLC11A1, SLC15A3, SLC16A3, SLC16A6, SLC17A5, SLC26A11, SLC2A6, SLC30A8, SLC31A2, SLC36A1, SLC37A2, SLC43A2, SLC46A2, SLC49A3, SLC7A7, SLC7A8, SLCO2B1,
SNX8, SPHK1, SPI1, SQOR, SRC, SRXN1, STAB1, STK40, STX11, STX4, SUSD6, TBC1D2, TBXAS1, TCIRG1, TFEC, TGFBI, THBD, THEMIS2, TICAM1, TLR2, TLR4, TMEM127, TMEM150B, TMEM176B, TMEM51,
TMEM86A, TNFAIP2, TNFRSF11A, TNFRSF14, TNFRSF1B, TNFSF13, TNIP1, TNS3, TOM1, TPP1, TPRA1, TREM2, TRPM2, TSPAN4, TYMP, TYROBP, USF2, VAV1, VMO1, VPS37C, VSIG4, ZC3H12A, ZMYND15, ZNF385A

Gene list: MAFB human tf ARCHS4 coexpression
